Organism: Homo sapiens
Source: miEAA, NPInter mature

microRNAs (97):
hsa-miR-1-3p, hsa-miR-103b, hsa-miR-106a-3p, hsa-miR-125b-2-3p, hsa-miR-126-3p, hsa-miR-1276, hsa-miR-1298-5p, hsa-miR-132-3p, hsa-miR-135a-3p, hsa-miR-137-3p, hsa-miR-144-3p, hsa-miR-150-3p, hsa-miR-15b-3p, hsa-miR-16-2-3p, hsa-miR-187-3p, hsa-miR-192-3p, hsa-miR-195-3p, hsa-miR-1972, hsa-miR-206, hsa-miR-2113, hsa-miR-2114-3p, hsa-miR-2115-3p, hsa-miR-212-3p, hsa-miR-216b-5p, hsa-miR-217-5p,
hsa-miR-218-1-3p, hsa-miR-219a-2-3p, hsa-miR-2355-5p, hsa-miR-299-3p, hsa-miR-301a-3p, hsa-miR-301b-3p, hsa-miR-302b-3p, hsa-miR-302d-3p, hsa-miR-30a-3p, hsa-miR-30c-1-3p, hsa-miR-30e-3p, hsa-miR-3116, hsa-miR-3121-3p, hsa-miR-3123, hsa-miR-3125, hsa-miR-3135a, hsa-miR-3143, hsa-miR-3151-5p, hsa-miR-3163, hsa-miR-3171, hsa-miR-3175, hsa-miR-32-3p, hsa-miR-331-3p, hsa-miR-335-3p, hsa-miR-33a-3p,
hsa-miR-340-3p, hsa-miR-34b-3p, hsa-miR-369-3p, hsa-miR-373-3p, hsa-miR-374a-3p, hsa-miR-376a-5p, hsa-miR-380-3p, hsa-miR-421, hsa-miR-4252, hsa-miR-4254, hsa-miR-4272, hsa-miR-4282, hsa-miR-4311, hsa-miR-4326, hsa-miR-448, hsa-miR-454-3p, hsa-miR-493-3p, hsa-miR-495-3p, hsa-miR-513a-3p, hsa-miR-513c-5p, hsa-miR-516a-3p, hsa-miR-516b-3p, hsa-miR-519e-3p, hsa-miR-548p, hsa-miR-548x-3p,
hsa-miR-551b-3p, hsa-miR-554, hsa-miR-568, hsa-miR-577, hsa-miR-582-3p, hsa-miR-583, hsa-miR-589-3p, hsa-miR-590-3p, hsa-miR-607, hsa-miR-613, hsa-miR-616-3p, hsa-miR-630, hsa-miR-641, hsa-miR-655-3p, hsa-miR-656-3p, hsa-miR-661, hsa-miR-664a-3p, hsa-miR-668-3p, hsa-miR-767-3p, hsa-miR-874-3p, hsa-miR-888-3p, hsa-miR-9-3p

microRNA set: EIF2S3
